Organism: Homo sapiens
Source: TFLink, small- and large-scale evidence (part 3 of 5)

Targets, continued:
ZNF107, GRAMD2B, NLE1, MAPK6, TXLNA, CFAP410, FAM120B, YIPF7, DGKA, GSTK1, UMPS, UBXN1, C14orf119, CNP, PRSS38, CGAS, ABCA4, IGKV3-7, LINC02693, AVL9, KLHDC2, SOWAHD, GRIN2D, FANCD2OS, RICTOR,
CCRL2, HSPA1L, MED22, PYDC1, ELOA, HECTD3, EXOC2, TMEM212, RPL9, KIFC2, ISYNA1, POU2F1, DHX16, CFAP210, UBE2G2, TFDP2, RPS13, ZSCAN25, UBA3, CAP2, BAALC, ZNF676, SCO1, RPS6KA6, TAX1BP1,
IRGM, MAP3K19, RPAP3, ATP2A1, ZDHHC19, RBM8A, GALC, NECTIN1, BLTP3B, CMAS, CIZ1, BFSP2, PTOV1, CEP85, LHB, ARPIN-AP3S2, DDX59, CIMIP5, SCAND1, GPSM3, TRIM62, ANKRD26, TMEM275, ZNF714, IFITM1,
DDX17, IL1RAP, CRADD, C1orf198, LILRB5, ANKRD28, KRTAP9-1, POLQ, FAHD2B, TNNI1, ZDHHC1, ATP6AP1L, CCT6A, SMYD1, MTRF1, CENPS-CORT, PCSK4, SAR1B, SYPL1, KRTAP10-2, RPLP0, CCT5, CA8, WAC, ZFYVE21,
MKX, DOP1A, GLP1R, MRPL44, AFAP1L1, CHST8, KIAA1549, FAM162B, DDIAS, BIN2, ST13, ZNF671, SMDT1, BICRA, SPATA2L, CPLX1, IRAK3, ERICH5, APOLD1, KCNJ8, RP1L1, MIMS1, NAP1L2, ANKS3, MYO1B,
RHOBTB3, KCTD13, GGT6, CHSY1, CFD, ZSCAN23, GPR63, DBH, TNNC2, CHRNA9, SLC25A2, NME5, IQANK1, PDX1, DENND2A, INAFM2, OAS1, SNAPC5, STK35, VASH2, RMND5A, ZBED8, FBXL9P, REPIN1, UROD,
SSBP1, CDC45, RNF135, SMS, DNAL1, BMP1, PIGH, RBIS, AKAP10, TMEM140, CTNNBL1, CCDC117, GAPDHS, ALX3, MIA2, LTK, CEP83, ZFPM2, TPSAB1, AMFR, HNRNPF, WDCP, OR5M8, TMEM273, CDK20,
C1orf122, NUDCD2, COX10, RBM34, TMC5, METTL6, TM7SF2, ALDH8A1, EXOC1, ALOXE3, MAGEC1, ZNF583, ZNF559, E2F4, ZNG1E, CXCL8, WNT7B, EMILIN3, COLQ, PRPSAP2, TMEM219, ICAM2, IDS, ENDOG, FGFR4,
FARP2, CALN1, PTGES3L, TMEM82, COCH, POLR3GL, PXDNL, PHACTR2, COX16, ATG13, TNFRSF13B, RTF2, ZNF470, UBE2B, FAM20C, TFPT, MOGAT2, A2ML1, MOSMO, SSTR4, ZC3H10, MGAM2, ASB3, LRRC61, SIX5,
DHX9, FAXC, IRS2, ELOVL7, RSU1, IGLV2-18, PTGER2, NAALAD2, NOA1, GSTP1, C21orf91, CREBBP, KIAA0040, ANKRD30BL, MFAP2, RNH1, PDHX, EDARADD, ANKRD10, NUDT4B, UNC50, RNFT1, PIK3C2G, CNDP1, CYP2U1,
WDR91, NCAPH2, FAM135B, KIF5A, ALX4, CHCHD3, LRRC1, MITD1, PLEKHH2, RBL2, KLC3, RHOQ, ITK, SSR3, SLC3A1, KBTBD13, BRSK1, ITGB5, MGAT5B, PSTPIP2, BTNL8, FBXO4, KLC1, FYCO1, ATG4D,
RPL26, ACP2, C8G, MAGEB2, KLHL34, DEFB121, ADAMTS9, PLEKHG5, ATP13A5, ARPC3, EMC3, DCAF13, TMEM242, TMEM186, CFAP70, CKS1B, IGHD, NPR2, SRSF1, LZTS1, NCOA4, ZNF615, GJA3, PLP2, VPS16,
RPL36A, FBXO32, BRS3, UNC5B, MRTFA, NUP210, EFEMP2, ABRAXAS1, TTC12, OOEP, ANKHD1-EIF4EBP3, VPS9D1, C2CD2L, IRX2-DT, PIERCE2, MIB1, C6orf132, HSPA1A, ERICH3, TAGAP, AMBRA1, OR8H3, DSCR8, CCDC83, LRRC49,
KCNA6, ZNF462, CASTOR2, FBXL19, STPG4, MDM2, KIAA0586, ARL4C, KRTAP15-1, CILP, IL1RN, SAP130, ZNF556, CNOT10, HLA-B, PSMD5, CUL5, TBC1D22B, AURKAIP1, SUPT3H, SNX6, WDR38, RTKN2, DPYS, RNF7,
LYL1, CKB, TERF2IP, RC3H2, HINT3, SMG9, MTX1, KCP, SH3TC1, OR10AD1, LPXN, PCBD1, CCN3, RGN, DDX54, GTF3C2, TRIM25, TRMT6, FUT6, ATP2B3, RSPH9, TIAM1, PRELID2, B3GALT4, TEKT3,
GPD2, TRAPPC9, TM9SF3, TRIM27, OTOF, SLC35E1, BTBD6, SHLD2, HEYL, RFTN1, THAP6, C6orf163, CFAP44, GRAMD1C, DONSON, TRIM36, TMEM192, AMT, GALNTL5, SPOUT1, MCRIP2, NEK2, TNFRSF10D, PRDM11, PARP3,
VPS50, CLPX, LONP2, SCARA3, PAX7, UBE2R2, IGFBP2, ERN2, RNASEH1, MT1H, LRRC4, PHKA2, GMPPA, PIAS4, MSH4, THRAP3, APOBEC3F, SSPN, RFPL3S, MAP1LC3C, NFU1, ZNF689, SLC26A11, ISLR, STARD7,
PLOD3, KCNN4, NOL6, ASB2, ALG12, KCNK16, MTF2, RGS8, PCYOX1L, SLC25A26, CELA2A, CABLES2, JCAD, HBM, HELZ, NOLC1, L1CAM, PCDH20, TMEM139, NSMAF, ITGB7, XKRX, CDC42, GRK6, SACK1F,
B4GALT2, SLC22A15, TNK2, RNASEL, RFX2, DHRS7, UVSSA, TAF9, JUP, AGA, PTPRA, KRTAP9-4, NECTIN3, SUPT20H, QDPR, NICN1, SLC35F6, MTARC1, GALNT3, TTLL12, CTDP1, ADAMTS20, ZNF274, LKAAEAR1, SCAF11,
CHST5, POLN, PPP2R5C, IL34, ANKRD62, FAM227A, RUFY4, PPP2R1B, DNAJB1, SLC25A14, XAB2, TSPAN19, NOS1AP, MED17, CYP7B1, KLHL36, TREML4, RADX, RELN, CPXM1, CEP70, ADCY3, MRPS25, MED10, MT-ND5,
GK5, ZNF709, NTSR2, EIPR1, FLRT1, RAP1B, EFCAB12, HROB, ODF1, ERVFRD-1, ZNF304, CLIC6, PAK5, DIO3, MEX3A, AKR1B10, TFF2, IL11, SIAE, GABPA, STAG1, NRIP1, KCTD7, ATG16L2, UTS2R,
NOTCH2NLA, YTHDF3, DDX60L, RUNDC3A, CLEC9A, POLD1, HOXB8, MDGA1, WNT2, KLK5, GLMP, DGCR2, NR3C1, NOL9, CCL19, KRT86, MAP3K20, TBX22, EFCC1, IQCF1, FAM228B, HPS6, IL5RA, ZNF117, MOB1A,
SH3GLB2, PBX2, CMTR2, FAM78B, PPP1R14B, FBXL2, ZBTB49, EEFSEC, SMPDL3B, KLHL24, TCEAL4, ACAD9, CEP55, EPHX1, NCKIPSD, FAM169BP, RBFOX1, TIMM21, SLAMF8, ZNF587, AGTRAP, TAF9B, ACCSL, PROK2, KAT14,
TNF, FRRS1, MICOS13, TP53RK, GRM4, SNUPN, VCPKMT, AKAP8, CDHR5, GUCY2D, TTC32, CTXN2, MT3, RNF44, ZNF205, PCNX4, KCNK2, GSG1L2, LHFPL7, MAFA, KCNIP3, PGBD5, ZNF791, ST3GAL6, VKORC1,
LCN10, MOB3A, FGD4, FBXL22, KCNMB2, BCAN, IL16, EIF3H, TMEM52, MAPT, OAZ3, ZC3H12B, P4HB, PCDHB9, SIX4, KYAT3, XYLT2, TMT1A, BCAT1, MEIOC, TSPAN13, MYO16, UBE2J1, SPMIP10, ADSL,
DRD5, CYP4F3, EVC2, DAZAP1, ZNF285, PIM2, CCNI2, EIF3M, ZFP14, TRAV36DV7, MXRA8, RASA4, ANKLE2, PIGR, MGST2, MT-CO1, ATP8B4, CHP1, KRT85, SYT7, TPPP3, FLII, ALDH3A1, FXYD7, VCP,
JAG1, CTDSP2, METAP1, SUN3, PIGK, CACNG2, PREX1, JMJD4, TRHDE, ITGA6, METTL4, SYCP3, TTC39C, DUOXA1, CRACD, SNAP25, KIF3B, ARSK, TLL1, NR4A1, MAK16, MID1IP1, INTS10, CDA, FNDC3B,
R3HCC1, PLEKHA1, IL36R, ARHGEF39, RNF138, PRG4, POLR2A, HBS1L, SSBP3, ADAMTSL2, ANO3, NXPH2, ALPP, STARD4, HRK, TP53, CELA3B, MSH6, ALX1, DHX29, RNF6, AZIN2, REC8, KCNN3, RSPO1,
SLC36A2, MED31, CSMD3, SCYL2, ILK, RNF112, TDP2, CDCA7L, BABAM1, MORC1, HECTD2, WDR41, FNIP2, ASTE1, CEP43, CCNL2, ERMAP, NOG, ADAM2, EOLA1, TMEM165, ATPAF2, FNBP1L, EEF1AKMT2, COX5A,
ARHGAP18, ZC3H3, ATM, TPM2, SRSF8, AP1AR, FAM184B, CT55, SEC11A, ABCE1, PARS2, TOMM34, PIGP, MARCHF4, TEX261, ARMCX5, LST1, BCDIN3D, SLC9A2, SLC39A10, DOCK10, SORL1, TRPM8, HENMT1, PPFIBP2,
CDKL1, LRRC8D, RP9, SULT1A2, ANXA13, CERK, GRP, FBXO17, ZNF706, WDR64, LARS2, THNSL1, MMP10, USP30, NMT2, MFN1, PTGS2, P2RX4, AKR1C3, AP4B1, STRIP2, B4GALNT4, IMMT, ZSCAN5B, VWA2,
PLAAT1, BCL2L2, PGF, RPAP2, SERINC3, DNASE1, SLC71A2, NEK5, CNTFR, HNRNPD, VSIG8, PRR25, OPTC, CRISP2, FAM204A, MPPED2, VSTM1, PHYHD1, GLUD2, NAPA, NCSTN, ENTHD1, PLA2G7, SLC1A5, BTBD10,
ZFR, HMOX1, RAB8A, C4orf33, KRTAP9-9, LRRC8E, GSX2, SPIN3, GANC, ABCC12, ZNF416, SCARB2, NFE2L3, TMEM208, TFRC, ENTR1, ELK4, GTF2H3, MED4, RPS6KB1, PDZD11, GTF2H5, MAN1B1, HILPDA, ZNF674,
CNKSR1, CRHBP, AASDHPPT, PIP5K1C, TLE4, C2orf15, FBXO8, ADI1, AIRIM, MYO3B, SMIM33, ANKRD44, TCP10L, ASCC2, KRT38, QTRT1, REEP6, RIOX1, CSF2, CARF, COPS9, OSBPL2, TPH2, MECR, HNF1B,
DIRAS2, GLB1L3, KHK, COMTD1, HDAC6, RGL4, MEAF6, GSTO2, GNAI1, NAPSA, SGIP1, IGHV1-3, SLC30A9, BAG3, EDRF1, CEACAM4, C22orf15, CA10, DDT, NT5DC3, BCOR, WTIP, ITGA9, BAZ2A, LRRC37B,
CLIC5, PIK3C3, CDC50A, RHOU, ITGAX, KTI12, TMTC1, LGR6, ZNF426, RBBP5, SYT10, ANLN, GGH, RETREG1, AGBL3, GDPD5, COL12A1, CBR3, TOMM7, MED20, PPFIA1, RHCG, SLC15A2, ARID1B, TBC1D12,
SLC6A19, DDX21, TAC1, NDUFS1, CASR, FAM193B, PADI1, TRAPPC6B, CHPF, GPR87, CD160, OTULINL, PIGZ, LCP1, PFN2, MAGOHB, DOC2B, PSMC2, C9orf72, FNBP1, GGTLC2, MOSPD1, TMEM272, LRCH3, TRMT13,
CMC4, IFI27L2, ZNF487, HNRNPC, TCP11L2, TMEFF2, ARL4D, VKORC1L1, CUTA, MUL1, MEGF10, GADD45GIP1, PIGL, CBARP, TYMP, TIFA, WDFY2, RSBN1, FCN2, MED24, MINDY3, CCNE1, PDZD7, ART4, HNRNPAB,
SMC1A, PGAM4, ALOX15, RASIP1, DTX4, GLI2, AKR1C2, NR2F1, ADAMTS18, MEAK7, TSSK1B, POU3F3, JOSD2, CTCF, SPEF2, OPRL1, ASAP1, C11orf52, SOD1, BLOC1S4, PSMD9, CEP164, EIF3A, FXR2, PPP1R14A,
UNG, SRGAP2, RASSF1, GJB4, SGSH, ADORA3, BCAS3, RIOK2, SIAH3, STON1, DDIT3, ACSBG2, KLHDC7A, CRAMP1, RFX3, GTPBP2, NEB, LINC02881, MYO15B, MSL2, IRAG1, DEFB124, DNPH1, TNIK, TM9SF1,
AFAP1L2, TAPBPL, CLCNKA, DAZL, MPP1, ZFTRAF1, SHISA3, MYOF, AKAP9, MKRN2OS, DIPK2B, C1orf94, PLCD1, GYG2, CASS4, ESRP1, HSPA9, LATS2, SMAD9, LIPH, PSMA5, RAB40AL, TMED1, LYAR, ITGA5,
PRPS2, CCDC28A, TTC28, KDM1B, KCNJ9, DLL1, GXYLT1, WDR27, ALPK1, WWOX, MAMSTR, SDC1, DNAJC10, ATP11A, MYL11, SPRED2, MYO5A, DIPK1B, ADGRF4, PRR7, C12orf60, TRPC4AP, ADA, SUPT5H, TMEM86A,
ATP10D, GNLY, CAPN9, CYP4F12, RNF34, CAPN12, MASP2, HMGA1, VPS26B, ABCC3, CPPED1, LRRN1, TMEM278, ETV3, CBLB, TTC5, ZSCAN30, PLA2G2E, PRPF3, ERCC5, FAM3C, SGPL1, DCTN6, GDF1, ZNF614,
TP53INP2, ATP5PO, TAF12, NFKB1, DNAH12, FAR1, AKAP1, SBDS, GPATCH2L, C8orf76, LYPD2, RSPH6A, LRAT, BRI3BP, COL6A3, RGS5, CEMP1, CALR, HAPLN2, POU4F2, PLXNA2, FHL3, DBNDD2, INPP5J, TAC4,
SYTL5, IRX4, CYP4A11, TRIM24, ERVMER34-1, FAM120C, NLGN2, ITM2A, ZFP41, FAM156A, SLC31A2, COQ10A, CCNI, PON2, ZNF585A, RUNX2, KRTAP4-11, MAGEA8, CCS, TMEM114, SMYD3, SETD9, BHLHA9, DNAJC14, TM4SF5,
GPR12, IREB2, DYNLT4, TMEM203, SLC6A14, RPA4, SERTAD3, DDX39A, HOXC9, PODXL2, GLIPR1L2, CHRNB1, MSLN, ACTBL2, SOX6, PRR23E, RTN3, GPR50, UBE2L3, C10orf143, CLCC1, KGD4, SCHIP1, POLR3G, HMGCLL1,
MANBAL, KCNJ5-AS1, MRO, GFPT1, EIF2D, CCNG1, SLC39A14, SYNJ2BP, MYRFL, SLC22A3, ETNK2, LIN7B, ARMH4, SEC14L4, LEMD3, SLC12A3, PXN, AMPH, NBPF3, PDE6B, FZD2, PRPH2, KANSL1, MYL6B, PRPF38A,
TGFB2, DCLRE1A, GATAD2A, TRIM41, HERC2, NPY5R, RRS1, TXNRD3, UBAP2, TPGS2, SBK2, SARM1, ING4, TMEM132B, CLMN, ZCWPW2, ITSN1, ADAMTS8, FAM234B, RBM39, MRPL36, NOP2, ADA2, NSMCE3, STT3B,
PIPOX, TTBK2, ZNF547, ARID4A, KIAA1614, CLK4, YJU2B, ZSWIM5, FAM90A1, RWDD4, GZMM, PSMC1, AP1G2, LRRFIP2, MMP20, SHB, LY86, SNAI3, GJA4, ROGDI, POLR3K, EDEM3, EVC, WNT11, RGS7BP,
FCRLB, QRICH1, ARHGAP21, RPP25, CPEB2, PSMD7, INHBC, CKM, SERINC1, TMEM147, BCAM, MTURN, RGMA, ARG2, RNF214, COL11A1, MMP23B, ZNF630, TCF4, COL4A1, E2F6, HASPIN, SERPINB6, TMBIM1, CARD14,
CFAP263, CALHM2, FERRY3, LYN, CCDC152, MXD3, TCEA2, NAB2, TRIM7, NHERF1, CEP89, DOCK4, SPC24, TRIM2, OPRM1, RECQL, RPL13, GPR17, FNTB, NBEA, UGCG, CRELD1, FUT2, TMEM218, HEY2,
GDE1, SPON2, LYZ, AKAP12, TMEM144, ARGLU1, SCN8A, CT83, HAPLN4, DCTN3, ZC3H15, C1QL4, PENK, EFNB3, PLEKHA2, RAX, DCAF11, TMEM258, USHBP1, ZNF385C, KLHL42, C15orf61, MST1, STRA6, C8B,
SLC5A6, ZNF501, TRIO, SLC38A7, HDAC2, IGDCC4, CTSC, LTB4R2, MPP2, RFX1, MMP21, FAM117A, RYR2, LZTFL1, HTR7, NOP10, SERP2, ATRN, CSAD, ZNF33B, SPECC1L, RIMBP2, MATK, FZD4, TMED4,
NRBP2, DYNLRB1, TTC3, OGG1, GPHRA, MTPAP, MYBBP1A, CFAP144, SSTR3, DEPDC1, WNT5B, SLC25A24, LYPD1, PPP4R1, RPS21, ANKRD52, TOMM20, LRRN4, LRFN5, ASPH, SLITRK3, GOLGA7, FAM76B, LRRC24, CMTM5,
ARL5A, IMPG1, ZNF512, CHMP3, NLRP13, CRYZ, OPA3, RNF182, NFKBIL1, PABPC3, OGA, CRP, HNRNPL, WLS, EFR3A, ACTR3C, WDR4, TSPYL4, DCDC2C, SCFD1, COX4I2, CFL1, KRTAP3-1, BHMT, TRAV8-4,
SMIM30, CLCF1, LIG3, VPS51, METTL1, METTL2A, PURA, DNMT3A, MUCL3, MEI4, COPB2, POLR2M, NPFFR2, ESRRG, FXYD3, SYNGR1, SCAMP2, MOBP, NACC1, HMCN2, FBXL12, C8orf88, GABRG3, RAG1, GCDH,
MRAP2, MCEMP1, RILP, PLBD1, EVPL, HJURP, EXOSC9, LMBRD2, TIGD7, ANO6, APOM, COX17, R3HDM1, GABBR1, VWC2L, ISCA2, PPP2R3C, ZNF804A, TMPRSS6, STK32A, HNRNPU, TMSB15B, REEP5, PKN3, PEX3,
ADTRP, CRYGN, PRR15, TRMT61A, NPEPL1, LITAFD, SLC25A34, NCOA7, CD99L2, SAP25, MROH2B, FIGNL1, USP45, APOBEC3C, HAUS3, VPS37A, DNAH5, ESF1, POLR1D, UHMK1, EPAS1, CD8A, LMO2, TP53TG5, PFN4,
SPTLC2, LPCAT1, SYNE1, TTLL4, TLCD2, CCDC126, HSPA4L, CMTM7, TTC7A, MCM4, C17orf107, ENPP1, UFL1, TNPO2, CLIP3, PCYOX1, DENND1A, NEIL3, ZNF14, TCL1A, TLCD4-RWDD3, AGFG1, FAM186A, KALRN, KIAA1191,
ZNF319, SH3D19, SOD2, HJV, USP6NL, MPO, SLC39A5, EPB41L2, ARMC6, ASS1, SPDEF, IL10, DLG3, TPK1, TGM1, NTAN1, MYO1E, LIMA1, CHRNA2, MAP6D1, MAGI3, VSTM5, EIF5A, CAPN10, RPS2,
RPS12, H2BC21, TM4SF4, TMEM106C, METTL21A, HIPK2, DPH5, CTIF, C1orf162, DACT1, FRMD6, BCORL1, LMTK1, NMUR1, RSPH1, RAD23B, OR7C2, OR5AP2, STK11IP, WDR5B, CCNO, TLE6, TMCC2, CNOT4, SCAMP1,
CELF4, MTERF2, FANCG, HHAT, JUN, MICU3, CIMIP1, SMCO2, CYP4X1, MFSD8, TMEM88, ATF5, GALNT15, SAT1, PDE4C, COQ8A, MFAP1, RBM19, CCDC184, AQP3, COXFA4, TYRP1, LGALSL, PAQR3, EDNRB,
LRATD1, PTPN23, ACTR6, ACTMAP, OLA1, CHCHD5, ZMYND11, KRT72, HK1, BAZ2B, UNC13A, PADI2, GNG11, P2RY2, SLC38A3, HS6ST1, TRBV11-1, FGF21, GP6, MAP2K7, DMWD, PI3, KRABD1, PLCD3, FAXDC2,
TULP3, TRIM50, COMMD9, ZNF813, SLC26A2, DNAI2, C13orf42, PUF60, EOMES, NUP50, SLC25A47, WDR72, EPB41, CD63, NETO2, RNF185, POLG, IRAK2, ARHGEF10L, CWF19L2, KRT6B, IGSF5, MRPL33, SP3, TPP1,
XAF1, VSIG2, MTRF1L, ASCL5, RRAGA, ZNF781, SORBS1, RNF125, DOLK, CCDC186, GASK1A, UAP1, USP9X, SIM2, SWI5, ZNF835, CEP126, CLEC2D, FRAT2, GDF5, NPY1R, PSAP, APOE, F3, CHMP7,
SNAPC4, PRPH, PAGR1, ASIC2, SRSF4, SAP30, CDH15, HERC4, NOP9, CNTRL, CDCA5, CD83, ITGB8, DCTN4, POLE4, HS3ST6, BCL6B, ENTPD1, RB1, PLEKHB1, EIF4ENIF1, SCGB2A1, MYO5C, USP4, MUC16,
RTEL1-TNFRSF6B, DNAI7, FERMT1, FERMT2, KCNJ4, NME6, AKT3, THOC7, EARS2, KRTAP4-16, TYSND1, DPYSL3, RAB43, SCN5A, INCENP, TNFRSF6B, DIP2C, ZNF419, PLIN4, SHROOM4, HAGH, JAK3, ANAPC13, TATDN1, GOPC,
BARX2, RBMX2, MCEE, NCAM2, WDR20, PLIN2, VWA3A, UBA6, PPCDC, IKBKB, EGFL6, ZNF512B, H2BC13, HOMEZ, PJVK, COX6B2, PSG2, TUFM, LINC03043, CCR4, NCOA6, C21orf58, MAP1LC3B, CASTOR1, BAMBI,
KCNH2, ZAP70, ZBTB7C, DEAF1, HDC, DGAT2, SLC17A5, STXBP2, HNF1A, LHFPL1, ZNF23, CYB5B, PCDHB3, ZNF444, PPIL2, POLR2E, ZNF284, SH3RF2, KRT3, IGLV6-57, ANO2, ZWINT, ING1, RAB30, HMGA2,
ACSM1, GTSF1L, DMPK, EXOC8, KLF5, CENPH, RITA1, CITED1, ACTR1B, TRIQK, TREML1, SSB, LGALS9, CHEK1, PSKH2, CFAP119, KDM4D, PALS2, LENEP, HCFC1R1, HTR1A, OR2B2, RNF8, ZNF429, CST8,
EBI3, HTR1E, SPEM1, FLYWCH2, HGFAC, ANKRA2, CMC2, KIF27, MKRN3, COMP, MFSD2A, GMNN, POGK, MCM5, N4BP1, CPVL, PTH1R, PLSCR5, ADSS2, CA9, ATP5F1A, OAZ1, STC1, STXBP1, TRAPPC2L,
BID, RAB11A, NDUFA11, MRPL57, LMAN2, POU5F1, CPNE6, TNN, GDAP1L1, TGIF2-RAB5IF, SPINK2, PEX16, ARHGDIB, SH3PXD2B, EPN2, CLK3, INVS, SLC25A28, RALGAPA1, OR52A1, RLF, AIFM1, NEFH, TOR1AIP1, CCNDBP1,
DNAAF3, RPS20, BPIFB4, TRAPPC14, IRAK1, MOGAT1, ILRUN, C5AR2, RIDA, IRAK1BP1, ADGB, EEF1A1, DDHD1, FOXF2, TMEM167B, PLAC1, NUDCD1, TGM3, SHLD1, FOXI2, PPP1R8, MORC2, PFKP, ANKRD36C, WSB2,
RBP7, HK3, EGR4, IGFN1, GNPTAB, CPA2, GABPB2, CLN3, TAFA2, ZNF460, IQSEC2, MPV17L2, GINS4, H1-1, SH2D5, FOXN3, FBXO10, TBC1D10B, RAMP2, SEC31A, SMYD4, ORC6, NCKAP1, ABCG5, CORO1B,
HPSE2, PLPPR2, FPR2, BLOC1S6, DIXDC1, PAIP2B, ATAD2B, ZNF321P, REEP3, ZNF736, CLEC17A, CRB2, RAPGEF3, USP50, DOC2A, FAM53A, BTF3, OR52B6, DCAF12L1, GRIK4, ZNF236, MVB12A, DDX46, MAGEB10, LDLRAD1,
TERT, MICU1, H2AZ2, CYB5R4, PIDD1, UBQLN1, GATB, L3MBTL3, CIB4, FAM50A, AAK1, DPH7, ADCYAP1, TBR1, TIMM23B, FURIN, EMSY, RNF139, PLS1, NIPA1, PHIP, MPC2, C3, ADGRF3, FZD10,
MAP3K3, BEX3, ADAD1, PGLYRP4, ADAMTSL1, TMA16, TRO, UBASH3B, PDXK, TMEM35B, FAM237B, NME2, PIP4P1, FKBP1B, CLIC3, DNM3, FBXL17, NRXN2, OR9G4, HOXC6, GRK1, DCLK3, PECAM1, FOXC2, AKT2,
OLIG1, CARMIL2, MAP4K4, ADCK2, FAM185A, LUZP1, PUM1, FAN1, NDUFS3, ATRIP, ZNF346, FHDC1, KIAA2013, FAM171A2, SMARCE1, OR4F15, GABRA5, SUSD5, NREP, C1orf87, SVOP, CXCR4, SAV1, C9orf43, ZNF730,
RAET1L, ZNF552, SLC29A1, ARIH2OS, TENT5C, CEACAM8, CCNT1, IPCEF1, DXO, NMD3, RPS4X, CHL1, IFT20, GMCL1, MRPL48, LRRC14, CARTPT, ZSWIM2, PNPO, TMEM132E, CKMT2, ATP6V1G2-DDX39B, TTC14, PRUNE2, FAM174B,
TMEM128, YPEL3, MRPL53, APBA2, PDZRN4, STAT5A, PARD6A, BBS2, ULBP2, ANKRD53, NIBAN1, PSMD1, PAEP, HYOU1, BNIP2, RTN2, SMAGP, AQP2, RMI2, GLIPR1L1, OAF, PCM1, ZMYM2, ZNF335, RAB27B,
ATF7IP2, SYAP1, UBR4, METTL3, CKAP2L, SLC35F4, GSTA5, LIMD1, ASPA, XIRP2, EEF1AKMT4, HCRTR2, REL, TMEM259, CYP21A2, CORO1A, EFCAB7, SCX, RBM47, SUGCT, PNPLA7, MMP25, SHISA7, PEX14, DIP2A,
ACTL9, HSF2BP, DTWD2, NBEAL1, TMEM79, SLC6A9, YTHDC1, NMRK2, SCRN1, NKPD1, ADAM17, FSD1, MOG, WDR24, RAD51C, SLF1, NT5C2, KAT6A, RC3H1, CFB, DNAAF19, RAB26, XK, MGAT4D, PPP2R5B,
TNFAIP2, FOXL2, ECSIT, HOXC4, CD151, UAP1L1, RNF114, NCOA2, LCNL1, KLHDC10, GOLIM4, ZMAT4, PALMD, DUSP10, CADM2, ASF1B, TPM3, PODXL, TCAF2, TTC34, HDAC10, ZNF763, STX12, C8orf82, CXorf66,
ACTL8, MRPS24, SNX32, COQ8B, APLF, ADCK1, WNT6, RUFY1, KLF16, EZR, CD79A, ZPLD1, GLTPD2, VEZT, ABHD12B, SLC38A9, LPIN3, ACAP3, EIF3K, APC2, ANKEF1, HOXD1, MAGEB16, GET1, GPT,
SLC2A6, MFSD6, THOC1, VGLL2, CAMLG, KCNJ11, ARID5A, IL10RB, RECQL4, ZNF500, FBXO28, EPRS1, GRK4, BCL11A, ALG5, GSTM2, ACTC1, RNF212, TPRKB, ARL6IP4, GUCA2B, HNRNPA1, PPP6R3, BET1L, UBE2J2,
SEC14L2, ABCA12, KRT37, MBOAT1, STPG2, XAGE2, RDM1, GABPB1, ISOC2, XKR9, RHBDD3, GSDMB, GPATCH8, PRDX4, ZMIZ2, CARD11, CATSPERD, MORN4, RPS18, LEFTY2, IBA57, SAMD5, BCAR1, SLC39A7, TFF3,
ACSM5, GRPR, KIR3DX1, MYL2, PSMG3, VAC14, ERBB2, OR8D4, KIAA1143, PRICKLE1, IER3, TMEFF1, ETS2, DHX34, ZBED1, ZNF394, GNG10, BAP1, DAD1, KCNS1, ZFP69, NDST1, EXOSC2, KMT2D, COG4,
BIRC3, STRN, RSL1D1, FOLR3, DCBLD2, SIX3, BBIP1, NPAP1, KLLN, ELF1, B4GALT6, CTDSPL, LCN15, ANGPT1, ABHD18, ZNF749, SDHAF4, TLK2, RBBP7, CSHL1, CARS1, NKX2-3, APOL6, SPTBN4, DNTTIP1,
UTP11, EIF2AK2, EEF2KMT, GRM2, PNKP, C17orf100, RPS14, VTN, RAD21L1, RTCA, HGS, PHOSPHO2, MAT2B, ST8SIA4, GINS3, ARHGEF17, IGFL2, PLXNA1, RGS4, C1GALT1, RPS6KB2, SYNGR3, PGM3, IPO9, SAPCD1,
ELMOD3, TAGLN2, SERPINE1, DGKK, TAFAZZIN, TBX15, SYCE1, XKR7, TNFSF10, CEACAM7, TBC1D10C, MGAT3, UPF2, DUOX2, KREMEN1, LDHD, EIF2A, MINDY1, FOXK2, PCNP, PDYN, DHRS7C, PINK1, TOGARAM2, TUBGCP6,
HOXA11, KRTAP2-1, DIPK2A, ANTXRL, TEX13B, CS, C5orf67, G0S2, TLCD4, NDEL1, ALDH7A1, ARCN1, KTN1, HTR3C, GPRC5D, TDG, LAT, SMARCA2, MED13L, DKK1, BCKDHA, PAPOLA, HSPE1-MOB4, CR1L, PYGM,
TSLIG3C, TRIM10, ALS2CL, ETFRF1, SNORC, TUB, UBAP1L, GARNL3, TRIM13, MORN2, OLAH, SNAPC1, CNKSR3, RALGDS, PCSK1N, TUBB2B, SETD3, SELENOO, TDP1, MISP3, CPT1B, COMMD6, TTLL2, RND3, SPRYD7,
SYT8, MED1, DEGS2, TSEN2, PTGER1, APOL1, ALDH3B1, CYFIP2, CCDC3, IQGAP3, PSMD2, VAPB, ZNF143, SLC39A2, MAP2K2, SLAIN2, IRF2BP2, SOCS5, RAB35, COP1, H2AJ, TAF5L, PAK1IP1, KIF3C, ZNF625-ZNF20,
MSANTD3, ATE1, ZMYND8, H2BC9, SPRTN, PTBP3, CNIH2, HS3ST1, ZBTB8B, FAM114A2, UNC13D, ABCF3, CAMTA1, SCAMP3, BRIP1, MRPS6, CFAP299, IMP4, SASH3, CLCN4, CCDC14, NPPB, CFAP54, SPATA4, CCL26,
TIMM10, DLEU1, SEPTIN9, ARHGEF11, EMX2, DDO, RASL12, TMEM191B, ATG12, SERTAD1, NBL1, PPP6R2, KCNT2, NUDT8, PCDHGB4, LPCAT3, GALNT10, MYBPC3, NSUN5, EMC1, RSKR, C14orf132, IRF2, ADGRE5, ITIH1,
CPSF7, TPCN1, LUC7L3, FTL, KRTAP26-1, ARHGAP19, ZNF41, TSKS, CDIPT, IRS1, SMG5, MAGI1, KATNB1, SAFB2, ERICH1, TRAIP, SVIL, DGCR6L, ZNF530, BEST2, PMS1, NUDT11, NIT1, ATMIN, QRICH2,
CDC37, DRC8, DHTKD1, EIF1AX, NUBP2, TOPBP1, AREL1, RHPN1, SLC25A52, TRBV6-6, GGT1, TRIM63, OR7D4, CBX8, IGHJ3, RFFL, ARMH1, ATP5F1C, LTBP2, HERPUD1, MAP2K6, NEGR1, EFCAB5, AUNIP, SUB1,
UCHL3, RTF1, TJP3, USP1, MAGED2, BIVM-ERCC5, RYR1, AP2A1, RBM33, GPR68, AQP11, PAPOLG, FNTA, LRRC17, PCDHGB6, SLIT1, SYNDIG1L, UBE2U, POLDIP3, CDKN1C, ZNF136, MLLT1, UIMC1, CALU, ZNF821,
HPDL, DPP4, PNN, DHFR2, ADAR, OSBP2, RTL8C, ABCG1, RIMS1, TRAV8-7, FAF1, SMIM13, SELENOP, ALG6, MAP4K2, TRBV29-1, TSPYL6, NNT, PRAMEF18, TM4SF18, TNFRSF4, DEPDC1B, MYO1C, ZNF300, GRIN2B,
GPRC5C, NELFB, RPP25L, UTP20, IGLV1-44, PDXDC1, PPM1B, ANKRD45, EIF4EBP1, ATCAY, MS4A13, TVP23C, SGCB, PCDHB4, TOP3A, CCDC42, STIM2, DHH, FOXRED2, HELB, CCDC175, ZNF165, INO80C, FCRL4, IER3IP1,
AK7, MSLNL, SMARCA5, DPH3, MAVS, TANC1, CPLANE2, LHCGR, CDHR2, HSPB3, ANKRD29, RPS29, ZDHHC24, SDSL, PCMTD1, LIN9, PRR19, HOXA5, MYO10, C12orf76, TBPL1, TIRAP, BRME1, RAB41, EIF3D,
RPL35A, LUC7L, CHRNE, CHST2, PNMA8B, WDR37, ABCC10, H2AC1, MLN, TRMT1, HSP90AB1, KLHL31, SMG8, PIGX, CLU, MNAT1, USP5, SPMIP5, AIPL1, PRRG2, FAM24B, KIF7, RHAG, CEP76, SP6,
ANXA1, BPTF, ZHX2, TMEM214, BLVRB, ARRB1, BIK, NTN1, CKS2, STK4, KIAA1958, CACNA2D4, ARNT2, CALHM5, FOXL2NB, NUDT18, MARCKS, TKFC, CUEDC1, ATP2B2, ZNF696, MSL1, PPIL3, MCM7, CCDC12,
ASZ1, TMEM115, NUFIP2, UBXN6, MT1G, PSMB9, PRKAB1, FAM187A, UTP18, TCF25, WDR17, RNF43, MRPL35, IQCC, OXLD1, BTNL9, MTCL3, ROPN1L, KANK2, CADM1, CLDN8, RAB1A, CCDC89, GAD1, CYB561,
BCKDK, CIB1, PUS3, PDE6G, KIFC1, NUP43, VMA22, HEXA, KIF17, PSAPL1, STK10, VPS35, KRT10, SEH1L, NDC80, WNK2, CDC50B, VIPAS39, SBSPON, PAM, PCSK6, CSPP1, NOP16, BPIFC, ZNF567,
TRIM69, IFTAP, METTL22, KCTD5, NPC1L1, ADAM19, TFAM, MYF5, FBXL14, GPALPP1, MTFR1L, TRIM68, DPYSL5, CCDC88A, RPL41, TAF15, ZNF215, NUDT19, OTOS, KRTCAP3, IL13RA1, CAB39L, AMZ1, KHNYN, LENG8,
ANKRD60, NPIPA1, SLC38A11, ZNF728, ZBTB38, STRN3, DDX6, ANKRD35, NAV3, SELPLG, ST7L, HOXA10, MOB1B, GSC2, VRK2, MARVELD3, WDR74, PGP, H1-5, EMC2, TNFRSF9, GCHFR, DACT3, HCLS1, ROBO1,
VGF, KPNA3, CCDC59, WARS2, ENTPD4, XDH, ITIH4, GTPBP10, BARHL2, PCGF2, CNDP2, RNF152, RLN3, SLC25A46, PRDX6, TRGV8, TRPA1, TBX3, LRP10, MED13, PBXIP1, WARS1, TBC1D22A, AOPEP, HSPA12A,
MTFR2, RABGEF1, KIAA0513, DRC4, KIN, UGGT1, PRSS22, TRIM5, OSM, PARP4, PDZK1IP1, PRDM4, KCNA5, TMEM256-PLSCR3, GTF2H4, ACTR2, CNTNAP2, HTR6, DNM2, ABCG8, TMEM11, ABI2, NUDT10, SH3BP5, SLC51A,
NHSL3, COG3, ENTPD6, SLC6A3, STK38L, ZWILCH, MCL1, HNRNPUL1, LHPP, LAMTOR5, TRBV6-8, ZNF503, NFKBIB, MIX23, CYP51A1, TMPO, NOS3, KRT4, INPP5F, OR6C1, ARHGEF35, STOX2, GPR150, CNBD2, CERT1,
DHRS4L2, LRP11, ORAI3, ZNF684, WNT3A, CIRSR, RNF150, FYRD1, CLDND2, MLX, MRTFB, HIVEP2, FAM222B, RPL23A, GIN1, EIF4B, TMEM248, OR14A16, CRYBA2, YWHAG, ARFIP2, C2orf42, TIE1, PEPD, ARHGAP33,
PTPRZ1, ZBTB18, CATSPERE, GRB7, PDE4B, MT-ND3, ZNF280D, CRIP2, CHST11, CDKN2C, UTF1, POGLUT2, GAST, ROCK2, ST3GAL1, C1orf50, TESPA1, NR5A1, SART1, FOXI3, SPINT1, UBIAD1, BCO2, P3H2, IL17RD,
TRBV5-4, CDH18, GPR85, NRM, POMGNT2, ELOVL1, JOSD1, TBC1D29P, HS3ST5, SDHAF2, PRRX1, SPSB2, CELA3A, DENR, KRIT1, TSC2, FBXO31, EDDM3A, HLA-DOA, BLMH, PTX4, MFAP5, PIGN, MRPS26, ASPNAT,
ZNF442, UBE2Q2, CFP, CENPBD1P, FASTKD4, EFHC1, IDNK, CCDC15, SF3B6, MARCOL, NFASC, ACVR2B, RBMX, FAAP100, NUDT3, MAPK14, NKX6-2, GRHL2, KLK7, MACROD1, NLRP1, VPS45, ME1, RASSF5, ZNF248,
KIF18A, SESN3, SBK1, ZNF337, BTC, KRTAP19-2, SIT1, BMPER, SUN5, HACD1, TNS2, LNX2, LILRA5, NEDD1, TRGV2, GNAZ, GEMIN5, MYOZ1, SEPTIN6, TMSB4X, FBXO47, CHM, ADAM23, CTXN1, VTA1,
TBCK, MT-ATP6, RCN1, TNPO3, ZC3HC1, TBC1D30, ANKRD1, TIA1, BMP2, ZSWIM7, TACC3, ATL1, SLC4A11, UNC5A, ABHD15, DNAAF11, EML1, SCN1A, TRIP11, CHPF2, POLR2L, SET, RHOA, TBX18, KIF13B,
MTRNR2L3, CMTM4, ACY3, CNOT6, KLHL25, ZFP30, DNAJC7, TGOLN2, MCTP1, MSMO1, PKHD1L1, SPIRE1, RAF1, CTNNBIP1, CTDNEP1, LIPA, SLC9A6, CCDC32, DSEL, RAB5A, AHCYL1, TANK, LHFPL5, LAMTOR1, CEACAM3,
NSDHL, C22orf46P, SRI, SMOC1, FCRL5, PTGES2, EI24, IGLV3-27, H2AC6, KIF21B, KCNK15, SLC35A1, WWC1, NHSL1, FBXW5, ZNF879, NIF3L1, CCSAP, FAM131B, NOS2, RGS11, WASF1, CACNB3, RAN, COX19,
DAZAP2, PRR16, DTX3, TMED6, ARHGAP30, EPOR, TACC1, COL5A3, GNG2, GPR152, CRNN, CXCL9, BLTP3A, ATG16L1, TMEM97, VMA21, ANXA2R, COL4A4, ESS2, VENTX, CCDC157, RNF207, SPMAP2, MBP, TCTN2,
LRRC57, FASTKD1, ROBO2, RAB7A, GJB1, FAT4, ENPEP, SERF2, H2BC4, HEXB, PTEN, ROBO4, FBXL13, TWF2, CNGA4, CSTA, PLS3, CHCHD1, CBR1, SOST, ALKAL1, SLC15A4, PCDHGB3, NPIPB7, CTC1,
BCCIP, TNRC18, GREB1, ZNF768, KATNIP, C10orf71, ZNF776, SLX4, ZBTB42, GHRH, ZNF43, VAT1, UBE2F-SCLY, KCNK6, SLC26A10P, FYB1, TYK2, JAK1, TPX2, SUPT4H1, SLX9, PAPOLB, PTPRN, GJC2, PKP2,
NDFIP2, IRGQ, MAP3K9, FEZ1, MIA, GNG7, TMPPE, CCDC63, ATF3, LEMD1, ELAVL2, RBP5, IFT70A, SH3RF1, SLC6A18, HOMER1, PLEC, SFXN1, ARF4, PHF10, GLRX3, CACNA1G, SLC5A3, MAGEA10, CRTC3,
NCAPH, LYPD6, DYNC2I1, CAMP, PHF7, ZNF691, GPX2, ATXN7L3B, NEK9, ZDHHC18, EBF3, DCUN1D2, LSG1, ASTL, ABTB3, TFAP2C, ST8SIA1, OTUD7B, SLC46A3, SLA, EDA, IQGAP1, ASB12, CCDC18, DGUOK,
PGBDF, DRAXIN, STAP2, OR4D11, TMEM245, TLE1, UCN3, DNAAF4, WDSUB1, CCDC13, SLC25A32, PRPF19, CAMKK2, EMP1, MCU, VPS26A, POLA2, ITPRIP, TTYH1, SLC7A5, ZNF562, ESYT3, ERAP1, PLPPR4, IL18R1,
ALDH1A1, GRTP1, TCP1, SERP1, RPTOR, ABHD1, CPSF6, SCN1B, WDR47, GNS, SLC25A5, SLC1A6, MTMR11, ARFGAP2, RNF39, ACOX3, ATF7IP, LBHD1, PLA2G1B, HCN1, ZNF286B, CHURC1, ATOH7, PRIM1, ZDHHC16,
BAZ1B, DDAH1, VMP1, MME, MFAP3L, CT45A10, VAV2, ZNF37A, MPC1, C10orf90, LEUTX, ZNF699, GPR39, PABPC1, ELL2, KLK12, SENP2, TLN1, ZNF668, B3GAT1, RPL35, PHACTR3, BRAF, ARMCX2, TUBA1A,
PMM2, GVQW3, C16orf89, HES3, PHEX, KLHL21, ADNP2, B3GNT4, NHLRC1, MNDA, ALKAL2, PGC, FAM149A, CADPS2, C12orf42, SPMAP1, GJB3, FGF19, BBS7, ERV3-1, CIDEA, TMEM260, PSMG2, ARHGAP32, DMRT2,
CCDC177, IL13RA2, MED15, WDR88, SAXO1, MAB21L3, GSN, PHPT1, LRP12, MDK, ZNF436, KIF9, SAP30BP, ANAPC2, EIF4A1, TBK1, STAT3, RCC2, ABHD5, CXCR3, SPATA32, EZH1, TMEM250, ELOVL6, ZFP57,
ZNF670-ZNF695, DNAJC8, IDH1, NFATC1, MIS18A, CFAP65, N4BP3, SEC61G, METTL2B, PCDHB2, TRIM35, PCDHGA7, PRKN, CD302, BOD1, CLCN5, TFEB, MMGT1, LRATD2, C2CD4A, RIGI, TTC13, MEIS1, BEX2, SKIC3,
SUMO2, GALNT7, RMI1, ZNF793, CLSTN2, MOCOS, GFY, CDK5RAP2, NAALADL2, PATZ1, NFYB, TBC1D10A, ACER3, UGGT2, IZUMO2, SEC16A, INTS15, DMAC2L, DTD1, TMEM209, ITGB3, TCF7, DEFB129, SMIM35, TERF2,
IFNGR1, RAB24, TOMM22, ZNF517, LGALS3BP, APOH, INO80D, SLC28A2, DELE1, CHMP1A, COX6B1, PIGA, TACO1, ZNF397, VWA3B, SAMD3, XPA, CTH, NEDD8, RPL7L1, HERC3, NPY, RGL3, DGKB, CACFD1,
TMEM39B, DNMT1, PRRC2B, LMBR1, PACSIN3, NDNF, NRK, DPY19L3, RARB, NR0B2, SWSAP1, ZNF544, NDUFB11, ME2, PCLO, G3BP2, ACSS1, UCHL5, CD247, KCNN2, POC1A, DHRS4, ZNG1C, WDR73, BTN3A1,
RANGRF, AURKA, TRIM29, HAVCR1, INTS1, ENO2, PLA2G4F, KRT33B, HARS1, TBX20, DENND6B, RFXAP, TMEM9B, HERC5, DRD4, FAM220A, CAMK2G, ANKRD36, LY9, TRBV5-1, CHCHD6, CFAP300, IFI30, FKBP2, LRRC20,
ARL4A, SLC5A10, SNRPF, PTPN13, BAG5, TAX1BP3, CLSTN3, PCLAF, GHDC, BRD8, UTP23, CNTN2, DEGS1, ALK, ROCK1, APC, RNF128, RNASE11, WBP4, TMEM132A, MOV10, NFKBID, RDH11, UQCC5, RPP14,
ANO10, POLK, CHD1, GRINA, SIL1, LY75, KANK1, SHC3, URM1, NELL2, PHOX2B, TTC27, PPIP5K2, SYT16, KDM3B, GSTCD, SERGEF, CGN, TMEM145, STK17A, TRBJ2-2P, EMCN, NPM3, TENT2, SLC12A1,
SYNM, ERGIC2, TMEM120A, OPLAH, NPS, MRPL40, STYK1, H1-4, CYP2B6, RPS3A, PPP1R3D, RPL36A-HNRNPH2, R3HDM4, ARFGEF2, FAM25C, GATA1, SRP19, NDUFB8, PSMD13, INSC, NMT1, PCBP2, SUZ12, DYM, ZNF33A,
PLCXD3, SLC30A5, BICDL1, HNMT, NSD3, MIPOL1, TICRR, SSBP2, GPR3, PIGQ, SLC6A15, RBM24, LRRC2, ARHGEF4, PLEK2, ARL14EPL, VCF1, CDK1, ANKRD37, PRR23B, ODF2, TMC8, OSMR, TMEM230, KRTAP12-1

Transcription factor: TRPS1 (transcriptional repressor GATA binding 1)
